Organism: Homo sapiens
Source: Harmonizome dataset DisGeNET Gene-Disease Associations
Set type: disease
Association: gene-disease associations curated from genetic association studies
Measurement: genetic association by data aggregation from genome-wide association and other genetic association studies

Genes (19):
PTPN22 CYBC1 CYBB SMUG1 HLA-DRB1 NCF2 NCF4 EWSR1 IGH CYBA BIRC3 APOE BCL6 BCL10 BCL2 WT1 MALT1 NCF1 FOXP1

Gene set: Mediastinal Lymphadenopathy
Swelling of lymph nodes within the mediastinum, the central compartment of the thoracic cavities that contains the heart and the great vessels, the esophagus, and trachea and other structures including lymph nodes. (Human Phenotype Ontology, HP_0100721)
Link: https://www.disgenet.org/browser/0/1/0/C0520743
